proteasomal ubiquitin-independent protein catabolic process
Macaca mulatta, Gene Ontology annotations

The chemical reactions and pathways resulting in the breakdown of a protein or peptide by hydrolysis of its peptide bonds that is mediated by the proteasome but do not involve ubiquitin.

Identifier: GO:0010499
Parent terms: is a proteasomal protein catabolic process
Aspect: biological process
Evidence codes: IBA biological aspect of ancestor; IEA electronic annotation

Genes annotated directly (3):
- ENC1 (ectodermal-neural cortex 1): involved in, IBA; IEA
- NFE2L2 (NFE2 like bZIP transcription factor 2): involved in, IEA
- PSME4 (proteasome activator subunit 4): involved in, IBA; IEA
